class I DNA-(apurinic or apyrimidinic site) endonuclease activity
Drosophila melanogaster, Gene Ontology annotations

Catalysis of the cleavage of an AP site 3' of the baseless site by a beta-lyase mechanism, leaving an unsaturated aldehyde, termed a 3'-(4-hydroxy-5-phospho-2-pentenal) residue, and a 5'-phosphate.

Identifier: GO:0140078
Synonyms: AP site-DNA 5'-phosphomonoester-lyase activity; class I DNA-(apurinic or apyrimidinic site) lyase activity; DNA-(apurinic or apyrimidinic site) 5'-phosphomonoester-lyase activity; DNA-(apurinic or apyrimidinic site) lyase activity
Parent terms: is a DNA-(apurinic or apyrimidinic site) endonuclease activity; is a carbon-oxygen lyase activity
Aspect: molecular function
Evidence codes: IDA direct assay; IEA electronic annotation; ISS sequence or structural similarity

Genes annotated directly (4):
- RpS3 (Ribosomal protein S3): enables, IDA PMID:7929231; IDA PMID:8641296
- Nthl1 (Nth-like DNA glycosylase 1): enables, IEA; ISS
- AlkB (AlkB): enables, IEA; ISS
- Ogg1 (8-oxoguanine DNA glycosylase): enables, IDA PMID:11095666; IEA
